Organism: Homo sapiens
Source: Enrichr library Rummagene transcription factors
Set type: gene sets mined from supplementary tables of open-access papers
Resource: https://rummagene.com/

Genes (761):
ERBB4 TMPRSS7 PTPRD PISD RLIM NAALAD2 MAGEA12 ROPN1 NDUFA9 CBY2 CHN2 PDCD1LG2 NUP62 RBM10 GALNTL6 UNK RIBC1 PDZD11 UGT1A8 JUND SPATA7 LYPD4 CETN2 DUSP10 VPS51
PIGA RBM28 MRRF CDH12 MAGEA1 ERCC6L OSBPL10 HS6ST2 RAB3IL1 ALLC DPYD REXO2 NABP1 PLCB1 KLF2 SFI1 RGS3 TMEM191C PXDC1 NSUN4 PABIR3 PPM1A GFRA2 FHL5 SUFU
SLC66A2 COMMD10 MAGEA8 ST6GALNAC2 PXYLP1 AKAP3 PDGFB BMP8A ZMYM3 HM13 FYCO1 FBXO36 DDX17 RBMX LYST CLU PGRMC1 MID1 ZC3H4 HNRNPCL2 CTNNA2 HNRNPCL1 CUL4B TAOK1 ESX1
GLA PDE4D VMA21 ANK1 USP25 ACTRT3 EDIL3 LRRK1 MBTPS2 FAT4 SEMA3D LRRC40 CASK ZFAND6 CYP51A1 GALNT7 VWA8 MCTS2 H4C4 RAP2C SRPRB CCNL1 TTPA UNC5C PDZD8
WDR13 AIDA SUPT7L DCUN1D1 MROH2A CDC37L1 GPATCH2 AMN1 TMEM239 CALR3 LTN1 SENP1 PRR30 MSL3 OGT SDK1 TVP23B RNF38 UBE2K SP1 STT3B DENND6B RIMS2 H4C13 ZFX
UBE2N TMEM184C UBE2V2 DCLRE1C TVP23C SEMA3F CAPN8 GALNTL5 MED12L DACH1 RPGR PKD1L3 HNRNPH1 CRK OTUD5 UBR7 NDEL1 HNRNPC USP44 SCN2B FKBP7 ASB17 PGAP6 ABCD1 GRID2
DOCK11 FBXO24 KCNH7 GEMIN5 DMD TSPAN13 SLC30A1 NDST3 KIF4A PRUNE2 HCCS PPIA GLRX2 TEX11 NXF2B SF1 LDLRAD4 NKRF OXSM IBA57 PDPK1 DNAJB1 NGLY1 SAMD4A PPME1
PPP2R5A ATP6V1F CSMD3 NTMT1 HMGB4 H4C1 H1-2 NDUFA1 MLLT3 PPFIA2 SFXN2 UBE2G1 EIF1 TKTL1 YWHAZ FMR1 LAS1L DOT1L TSACC PGBD5 GSG1 MUS81 UBC PATE2 INTS14
MAGEA2 KDM5C FDX1 GALNT13 UBE2NL ARSJ SLC16A7 FAM220BP OFD1 DOCK2 WDR76 PTP4A2 MAGEB18 HABP4 STK32C ARMCX5 OTUD6A NOTCH2 FNDC8 DNAJC9 RDM1 THAP7 NRG1 TRPM8 CEP95
SRSF4 PWWP3B STX5 SAMD4B KIF4B SPATA24 PRDX1 MTCL1 BCAP31 SMCP NRXN1 CDH18 CNTN4 GTPBP2 TTC17 FAM13B ARRDC4 KCNJ16 NXF2 ZRSR2 MAT2A NELFB NECAB3 HBS1L CDK16
H2BC11 DENND10 RAB35 PRM2 TNP2 CD9 TGIF1 SRGAP1 CCL28 CCT3 HNRNPF TNS3 SPAG4 CUL1 RBM18 ACRBP HOOK1 PTPRR SOCS1 TBC1D32 EEIG2 USP11 OPHN1 DYNLT3 UBA52
RAD51D CABYR WDR45 AK1 FTO POLR2A OTUD4 ST8SIA1 NSDHL TRIM17 TBC1D25 SMIM13 PBDC1 NUDT18 CCNB3 PLEKHA5 ZBTB7C SLC39A10 TFPI PKM GP6 PLEKHA6 ACTR1A RPGRIP1 GRIN2B
HCFC1 H4C11 MOGAT1 CLDN24 CLDN14 H3C14 FANCD2OS AP1S2 PHF8 ADRM1 OAZ1 MAGEA9B NFKBIB ATP11C BROX TCEANC RBMX2 SEC24D UBE4B MAEL CADM2 IDH3G HTR2C GABPB1 MINDY2
RIMS1 RBM3 LAMA2 NKAIN3 NXT2 ATF5 TMEM82 SPARCL1 PKD2L2 ASTN2 HCN1 CDH11 FHDC1 SLC25A5 RAVER2 CUL5 SMO UBB XKRX GABRB1 DOCK1 UPF3B UGT1A7 OGA IFT38
DYNLL2 H2BC1 H3-5 PANX2 KCNIP4 MRPL22 GMFG MAML2 MORF4L2 GAPDHS ANGEL1 SSR4 DMRTC2 GRM7 EPHA6 ZNRF1 ACADL CSPP1 ITGAD EVI5L THTPA UBXN8 SLC41A3 PDPK2P YY2
LZTS2 UBN2 UBE2D3 AWAT2 SP140L STK33 CACNA2D3 LPP SLC25A53 EIF4G3 FILIP1L HDC GTSF1 HMGCS1 CEP350 GSTO2 TRIM41 MAGED1 DLGAP2 H4C12 PTPN6 EPHA5 DLC1 ZRSR2P1 TBXAS1
MEPE POLDIP3 CNTNAP2 CFTR IRGC DNAJB8 NKAP TMEM107 DIDO1 MYOM2 H2AC8 OPCML SLC4A7 H2AX CLASP1 SMC1A ATP6AP2 H3-3A TOMM34 AKIRIN2 STX11 TXNIP PQBP1 CHL1 FLNB
TVP23C-CDRT4 EIF4ENIF1 H4C16 MAGEA11 PKD2L1 SLC44A1 MDGA2 JARID2 ACR ANKRD9 TENT4B MEX3D DDX5 UGT1A10 SP100 SRP9 MICAL2 EGR3 NCOA7 LPIN1 BEST1 YIPF6 SCAMP1 EEF2 SMCO4
SPATA17 PTP4A3 GTF3C6 RNF4 TAB3 CADPS2 H4C5 ARHGAP21 H4C2 ATP1B1 BANF2 RBBP7 KLF11 HOGA1 HOXA7 SP140 SIRT4 IL31RA CTNNA3 CAST SRSF11 ENPP6 KCNK10 RGS22 PLA2G10
PTTG1IP ABHD5 CYLC2 NETO1 TAF13 H3C15 TRAPPC2 MYNN PPP1R9A ATP8A1 SF3B1 PARN H1-1 TIMM17B MICOS10 RNF133 MEX3C GEMIN8 SGCA GALNT10 USP9X H2AJ ACTL9 TTLL11 DLG2
MAP7D2 CSNK1D CXCR6 ATAD2B TOGARAM2 UXT MED14 MYRFL TSHZ2 ODF1 TRO SUV39H1 APBB2 AK5 OPLAH LRRC14 TAF9B KCTD16 KYNU WNK3 GPRASP1 KIF2B MECOM C2CD3 FUS
OXR1 TENT5D MSH4 SIRT2 SNX7 TXLNG ARHGAP44 SDK2 PRM1 STK3 TRIM59 BLOC1S2 CD247 SMIM14 SLC5A9 TMED10 EAPP PLEKHA7 CACNA1A MAGI2 KDM6A CFL1 MAOA CDC14A SCRT1
TOR1AIP1 UGT1A3 MMP16 TIMM10B MLLT10 SYAP1 ACTL10 USP7 PSD3 RIIAD1 CNTFR UGT1A1 FAM220A RBM25 HHAT H4C14 DDX3X ASB8 PPP1R3F ARHGAP30 DUSP3 H4C15 SLC4A1AP SGCZ PCIF1
SEMA3E GIT1 FGF14 DDHD1 DRG1 USP9Y RPS6KA3 HNRNPU BRK1 CRYGS SLC45A1 LSAMP HNRNPH2 ALG13 MYO3A PCF11 UGT1A5 GTSF1L NUP98 NCMAP PCDH15 SEMA4G CCL8 ETNK1 UBE2A
CSMD2 CDC34 FAM110A FBH1 PGAP2 EIF4A2 SBSN UBAP2L PFKM MAGEA6 HTATSF1 SCML2 PEAR1 UGT1A9 ROPN1B ABHD6 CDH19 UGT1A4 H3C13 IGFALS TMEM125 IPO5 MGMT SPATA3 TOR1AIP2
CMSS1 FSCN3 USP51 SUV39H2 KDM2B SLC35A2 RECQL4 TUBA8 SLC6A14 PGRMC2 FAM187B LRP1B ANTXRL LINGO2 TMCO2 TFAM OTUB2 ROBO2 INTS6 NDUFB11 DENND10P1 BARX2 DGAT2 TRIP12 HDAC9
NTN4 MEX3B RANGAP1 TRDN TRUB2 HUWE1 ANKEF1 H4C6 ACTB PABIR2 TNP1 VBP1 TSC22D3 CCDC184 UBL4B CDK12 MECP2 H4C3 DAPK3 PHF6 MAGEA10 PLEKHA3 ABHD2 FAM53C CCDC28A
ADAMTS19 WDR74 MAGEA3 PRCP CAPZB TAF12 GPR19 TIMP2 SUCLA2 HERC1 XK DHX9 TMEM191B HNRNPCL4 STAG2 ELOF1 RNF180 H2AC4 MAGEA4 THOC2 ACTRT2 SPOP CHID1 PRPS1 DCTN4
TTK CHST11 DYNLT5 SEMA5A ZDHHC19 ESRRB CEP85L MAGEA9 H4C8 TEX14 DYTN STRN PPM1G CLK3 PAFAH1B1 DMXL1 TTI2 KLHL15 CLIP1 AIF1 SLX4 SPA17 CLIP4 SIAE PRM3
CCIN NUDT15 H4C9 BCL11A ERICH3 NAV3 CLEC2D DENND1A BMP8B ZFHX2 PRKCA CNTN5 BPNT2 SPART OAZ2 BTG4 SP110 KCNIP1 RS1 H2BW1 TMPRSS15 CSTF2 CCDC34 CNR1 MAGEA2B
ANP32E ABCB11 SPINK5 OAZ3 WDR44 LONRF3 LAMA3 MPHOSPH9 AMPD1 ODF2 NID2

Set: PMC8528285-pbio.3001085.s010.xlsx-Fig 7A-MLX TESTES MLX
Study: PMC8528285
